1st branchial arch maxillary-mandibular groove ectoderm
Mus musculus, Alliance of Genome Resources curated wild-type expression

Identifier: EMAPA:16395
Parent terms: is a 1st branchial arch ectoderm; part of 1st branchial arch maxillary-mandibular groove
Aspect: anatomical structure

Genes expressed here (1):
- Nav2 (neuron navigator 2): (TS15, RNA in situ) PMID:15158073
